# microcephaly 13, primary, autosomal recessive

Organism: Homo sapiens
Source: GenCC gene-disease validity submissions

Genes (1):
- CENPE (centromere protein E): limited (autosomal recessive, Ambry Genetics); limited (autosomal recessive, Illumina) PMID:12361599 PMID:24748105; limited (unknown, Labcorp Genetics (formerly Invitae)) PMID:12361599 PMID:12925705

Identifier: MONDO:0014473
